# Elevated expression in Müller glia (cell type)

Organism: Homo sapiens
Source: Human Protein Atlas

Genes (489):
- PGM2: (cell type enhanced, 438.9 nCPM)
- BAALC: (cell type enhanced, 130.0 nCPM)
- PHYHIPL: (cell type enhanced, 404.8 nCPM)
- CRMP1: (cell type enhanced, 127.0 nCPM)
- SORCS2: (cell type enhanced, 202.6 nCPM)
- DAB2IP (DAB2 interacting protein): (cell type enhanced, 254.1 nCPM)
- SEC14L3: (cell type enhanced, 104.6 nCPM)
- RDH10: (cell type enhanced, 335.4 nCPM)
- KDR: (group enriched, 283.5 nCPM)
- CASKIN1: (cell type enhanced, 57.4 nCPM)
- TUBB2B: (cell type enhanced, 679.0 nCPM)
- PRELP (proline and arginine rich end leucine rich repeat protein): (cell type enhanced, 138.2 nCPM)
- NXPH3: (cell type enhanced, 6.4 nCPM)
- HEY2: (cell type enhanced, 68.8 nCPM)
- APOE: (cell type enhanced, 6740.1 nCPM)
- ARHGEF16: (cell type enhanced, 46.0 nCPM)
- FAP: (group enriched, 202.8 nCPM)
- RLBP1: (group enriched, 2970.2 nCPM)
- TPBGL: (group enriched, 11.2 nCPM)
- TAFA5: (cell type enhanced, 105.5 nCPM)
- RTN4R: (cell type enhanced, 11.3 nCPM)
- TF: (group enriched, 11977.3 nCPM)
- LIX1: (cell type enhanced, 210.0 nCPM)
- HGF: (cell type enhanced, 49.5 nCPM)
- GPM6B: (cell type enhanced, 1895.6 nCPM)
- MAB21L2: (cell type enhanced, 4.1 nCPM)
- RGR: (group enriched, 1640.1 nCPM)
- CARD18 (caspase recruitment domain family member 18): (cell type enhanced, 113.5 nCPM)
- CDH2: (cell type enhanced, 385.2 nCPM)
- KLHL34: (cell type enhanced, 5.3 nCPM)
- MANSC4: (cell type enhanced, 7.5 nCPM)
- FAM184B: (cell type enhanced, 86.8 nCPM)
- HMX1: (cell type enhanced, 5.4 nCPM)
- PLK5: (cell type enhanced, 38.5 nCPM)
- VIPR2: (cell type enhanced, 105.6 nCPM)
- VAT1L: (cell type enhanced, 206.4 nCPM)
- CRYGN: (cell type enhanced, 1.3 nCPM)
- NLRP8: (cell type enhanced, 1.7 nCPM)
- AGL: (cell type enhanced, 239.2 nCPM)
- ZNF536: (cell type enhanced, 526.9 nCPM)
- PEBP4: (cell type enhanced, 268.8 nCPM)
- NOTCH1: (cell type enhanced, 83.5 nCPM)
- QDPR: (cell type enhanced, 320.4 nCPM)
- DKK3: (cell type enriched, 1893.7 nCPM)
- GLUL: (group enriched, 5656.4 nCPM)
- SLC15A2: (cell type enhanced, 100.0 nCPM)
- CDH20: (cell type enhanced, 308.7 nCPM)
- PPA1: (cell type enhanced, 951.2 nCPM)
- KRT40: (cell type enhanced, 1.4 nCPM)
- CSRP2: (cell type enhanced, 381.7 nCPM)
- MTCL1: (cell type enhanced, 390.0 nCPM)
- PAPLN: (cell type enhanced, 94.4 nCPM)
- PEA15: (cell type enhanced, 207.8 nCPM)
- LFNG: (cell type enhanced, 39.6 nCPM)
- STRIP2 (striatin interacting protein 2): (cell type enhanced, 164.8 nCPM)
- CDH11: (cell type enhanced, 217.5 nCPM)
- GATB: (cell type enriched, 420.9 nCPM)
- RARRES2: (cell type enhanced, 509.8 nCPM)
- KIF1A: (cell type enhanced, 106.1 nCPM)
- OVOL3 (ovo like zinc finger 3): (cell type enhanced, 2.1 nCPM)
- POU3F2: (cell type enhanced, 12.6 nCPM)
- LGI4: (cell type enhanced, 93.7 nCPM)
- HEPN1: (cell type enhanced, 29.4 nCPM)
- SGTB: (cell type enhanced, 77.8 nCPM)
- FAM131C: (cell type enhanced, 15.3 nCPM)
- HES1: (cell type enhanced, 1103.8 nCPM)
- FAM169A: (cell type enhanced, 437.9 nCPM)
- GAREM2: (cell type enhanced, 31.8 nCPM)
- GNB5: (cell type enhanced, 282.7 nCPM)
- MEGF10: (cell type enhanced, 186.0 nCPM)
- FIBIN: (cell type enhanced, 21.0 nCPM)
- PRSS56: (group enriched, 50.2 nCPM)
- SPON1: (cell type enhanced, 558.9 nCPM)
- RORB: (cell type enhanced, 736.2 nCPM)
- COL11A1: (cell type enhanced, 99.1 nCPM)
- KLHDC8A: (cell type enhanced, 49.3 nCPM)
- MATN1: (cell type enhanced, 10.7 nCPM)
- CA2: (cell type enhanced, 1234.5 nCPM)
- TMEM158: (cell type enhanced, 94.0 nCPM)
- ILDR2: (cell type enhanced, 282.8 nCPM)
- NTSR1: (cell type enhanced, 8.6 nCPM)
- PTH2: (cell type enhanced, 1.9 nCPM)
- ALDH1A2: (cell type enhanced, 281.2 nCPM)
- CD5: (cell type enhanced, 10.9 nCPM)
- VSX2 (visual system homeobox 2): (group enriched, 144.2 nCPM)
- KLHL8: (cell type enhanced, 595.5 nCPM)
- BEX2: (cell type enhanced, 203.2 nCPM)
- CIART: (cell type enhanced, 31.5 nCPM)
- GPR158: (cell type enhanced, 237.2 nCPM)
- COL4A4: (cell type enhanced, 493.8 nCPM)
- APC2: (cell type enhanced, 57.7 nCPM)
- CLVS1: (cell type enhanced, 200.3 nCPM)
- GALNT15: (cell type enhanced, 86.5 nCPM)
- CDH7: (cell type enhanced, 63.3 nCPM)
- CDKN1B: (cell type enhanced, 187.9 nCPM)
- IL17D: (cell type enhanced, 22.3 nCPM)
- RASGRP1: (cell type enhanced, 262.2 nCPM)
- LRRC75B (leucine rich repeat containing 75B): (cell type enhanced, 34.6 nCPM)
- TMEM47: (cell type enhanced, 141.6 nCPM)
- CDH4: (cell type enhanced, 180.8 nCPM)
- NIN: (cell type enhanced, 339.6 nCPM)
- RTN4: (cell type enhanced, 3824.3 nCPM)
- RARB: (cell type enhanced, 680.2 nCPM)
- NDRG2: (cell type enhanced, 368.8 nCPM)
- SORBS2: (cell type enhanced, 1507.0 nCPM)
- TRIB2: (cell type enhanced, 126.6 nCPM)
- ENHO: (cell type enhanced, 68.5 nCPM)
- GPSM1: (cell type enhanced, 38.0 nCPM)
- ENSG00000290316: (cell type enhanced, 15.3 nCPM)
- RRH: (group enriched, 233.2 nCPM)
- IGSF8: (cell type enhanced, 92.6 nCPM)
- PREX2 (phosphatidylinositol-3,4,5-trisphosphate dependent Rac exchange factor 2): (cell type enhanced, 256.8 nCPM)
- GAS1: (cell type enhanced, 99.6 nCPM)
- KY: (cell type enhanced, 31.1 nCPM)
- MFAP4: (cell type enhanced, 82.2 nCPM)
- ENPP5: (cell type enhanced, 132.7 nCPM)
- FGF9: (cell type enhanced, 223.3 nCPM)
- DCLK1 (doublecortin like kinase 1): (cell type enhanced, 484.6 nCPM)
- SYT11: (cell type enhanced, 193.1 nCPM)
- FRMD5: (cell type enhanced, 564.5 nCPM)
- PNMA2: (cell type enhanced, 40.8 nCPM)
- CRYM: (cell type enhanced, 46.7 nCPM)
- AMER2: (group enriched, 278.9 nCPM)
- TMEM221: (group enriched, 46.8 nCPM)
- NRXN2: (cell type enhanced, 48.5 nCPM)
- PLEKHB1: (cell type enhanced, 320.4 nCPM)
- CYP4V2: (cell type enhanced, 73.2 nCPM)
- COL4A3: (cell type enhanced, 948.8 nCPM)
- PVALEF: (cell type enhanced, 7.5 nCPM)
- TOX3 (TOX high mobility group box family member 3): (cell type enhanced, 321.6 nCPM)
- CRYAA: (cell type enriched, 1.5 nCPM)
- TSC22D4: (cell type enhanced, 441.2 nCPM)
- CPSF4L: (cell type enhanced, 6.3 nCPM)
- CCNI2: (cell type enhanced, 8.2 nCPM)
- ADGRA2: (cell type enhanced, 73.4 nCPM)
- SLC6A11: (cell type enhanced, 53.3 nCPM)
- ALDH9A1: (cell type enhanced, 273.5 nCPM)
- P2RY14: (cell type enhanced, 132.0 nCPM)
- CRB1: (cell type enhanced, 594.7 nCPM)
- CRYGD: (cell type enhanced, 1.9 nCPM)
- CHST2: (cell type enhanced, 96.4 nCPM)
- COL22A1: (cell type enhanced, 93.2 nCPM)
- CHI3L1 (chitinase 3 like 1): (cell type enhanced, 47.2 nCPM)
- NANOS1: (cell type enhanced, 10.2 nCPM)
- ECEL1: (cell type enhanced, 109.4 nCPM)
- CASKIN2: (cell type enhanced, 26.2 nCPM)
- MYH15: (cell type enhanced, 18.9 nCPM)
- MSANTD4: (cell type enhanced, 150.3 nCPM)
- ANKRD35: (cell type enhanced, 33.9 nCPM)
- RGS16 (regulator of G protein signaling 16): (cell type enhanced, 252.0 nCPM)
- AMZ2: (cell type enhanced, 273.5 nCPM)
- TBX5: (cell type enhanced, 10.9 nCPM)
- CRYAB: (cell type enhanced, 1134.1 nCPM)
- NXPH4: (cell type enhanced, 17.7 nCPM)
- HIF3A: (cell type enhanced, 334.5 nCPM)
- FZD9: (cell type enhanced, 5.0 nCPM)
- C4orf50: (cell type enhanced, 19.2 nCPM)
- F3: (cell type enhanced, 426.2 nCPM)
- GPX3: (cell type enhanced, 2922.6 nCPM)
- LHX2: (cell type enhanced, 290.5 nCPM)
- ENTREP1: (cell type enhanced, 198.5 nCPM)
- ENSG00000268133: (cell type enhanced, 2.1 nCPM)
- ADORA1: (cell type enhanced, 60.9 nCPM)
- PTN: (cell type enhanced, 473.3 nCPM)
- HHATL: (cell type enhanced, 40.9 nCPM)
- BRSK2: (cell type enhanced, 23.7 nCPM)
- MINAR1: (cell type enhanced, 64.3 nCPM)
- ST6GALNAC2: (cell type enhanced, 76.4 nCPM)
- ZIC3: (cell type enhanced, 5.0 nCPM)
- RNF112: (cell type enhanced, 11.0 nCPM)
- SULT1C4: (cell type enhanced, 34.6 nCPM)
- KCNJ10: (cell type enhanced, 87.4 nCPM)
- TCEAL7: (cell type enhanced, 88.0 nCPM)
- CHRND: (group enriched, 21.7 nCPM)
- ME1: (cell type enhanced, 253.4 nCPM)
- LOXL3: (cell type enhanced, 36.9 nCPM)
- SIX6: (cell type enhanced, 152.6 nCPM)
- TMPRSS3: (cell type enhanced, 26.5 nCPM)
- LRIT3: (group enriched, 17.7 nCPM)
- CCND2 (cyclin D2): (cell type enhanced, 47.7 nCPM)
- TSPAN3: (cell type enhanced, 421.5 nCPM)
- CSDC2: (cell type enhanced, 86.5 nCPM)
- GPR37L1 (G protein-coupled receptor 37 like 1): (cell type enhanced, 59.5 nCPM)
- NDP: (cell type enhanced, 88.7 nCPM)
- SIX3: (group enriched, 329.4 nCPM)
- ST8SIA2: (cell type enhanced, 5.1 nCPM)
- KCNJ12: (cell type enhanced, 13.3 nCPM)
- COL23A1: (cell type enhanced, 420.9 nCPM)
- FKBP10: (cell type enhanced, 59.2 nCPM)
- PFKM: (cell type enhanced, 114.9 nCPM)
- KCNE5: (cell type enhanced, 3.3 nCPM)
- SNTA1: (cell type enhanced, 66.1 nCPM)
- B4GAT1: (cell type enhanced, 63.8 nCPM)
- CRYBB3: (cell type enhanced, 6.0 nCPM)
- CERS4: (cell type enhanced, 253.7 nCPM)
- UNC5B: (cell type enhanced, 96.3 nCPM)
- PAQR6: (cell type enhanced, 52.6 nCPM)
- CYP26A1: (cell type enhanced, 27.2 nCPM)
- NCAM1: (cell type enhanced, 780.8 nCPM)
- CDK5R1: (cell type enhanced, 15.7 nCPM)
- GRIA4: (cell type enhanced, 746.0 nCPM)
- SLC16A11: (cell type enhanced, 27.7 nCPM)
- TUBB4A: (cell type enhanced, 35.0 nCPM)
- WDR86: (cell type enhanced, 37.8 nCPM)
- MSI1: (cell type enhanced, 135.4 nCPM)
- SLC27A6: (cell type enhanced, 73.5 nCPM)
- SLN: (group enriched, 306.2 nCPM)
- PDPN: (cell type enhanced, 119.6 nCPM)
- TGFB2: (cell type enhanced, 152.1 nCPM)
- CDC42EP4: (cell type enhanced, 789.5 nCPM)
- HLF: (cell type enhanced, 94.1 nCPM)
- RASD1: (cell type enhanced, 391.3 nCPM)
- GBP7: (cell type enhanced, 1.3 nCPM)
- STON1-GTF2A1L (STON1-GTF2A1L readthrough): (cell type enhanced, 19.7 nCPM)
- SEC14L6: (cell type enhanced, 31.1 nCPM)
- PFKP: (cell type enhanced, 186.3 nCPM)
- PADI2: (cell type enhanced, 86.2 nCPM)
- SNTB2: (cell type enhanced, 271.6 nCPM)
- TUBA1A: (cell type enhanced, 713.0 nCPM)
- DIPK1C: (cell type enriched, 219.4 nCPM)
- UCP1: (cell type enhanced, 1.8 nCPM)
- SBSPON: (cell type enhanced, 51.9 nCPM)
- COL24A1: (cell type enhanced, 220.6 nCPM)
- SCRG1: (cell type enhanced, 132.3 nCPM)
- PMP2: (cell type enhanced, 63.6 nCPM)
- COL9A2: (cell type enhanced, 424.7 nCPM)
- NGFR: (cell type enhanced, 157.1 nCPM)
- PPP1R3C: (cell type enhanced, 227.3 nCPM)
- SOWAHA: (cell type enhanced, 25.9 nCPM)
- RASL12: (cell type enhanced, 26.4 nCPM)
- ESPN: (cell type enhanced, 289.5 nCPM)
- TMEM121: (cell type enhanced, 16.6 nCPM)
- ZNF467: (cell type enhanced, 68.2 nCPM)
- EDNRB: (cell type enhanced, 136.6 nCPM)
- ITM2A: (cell type enhanced, 180.0 nCPM)
- INSYN1: (cell type enhanced, 7.7 nCPM)
- IFIT1: (cell type enhanced, 76.1 nCPM)
- TCEAL2: (cell type enhanced, 128.3 nCPM)
- NOX3 (NADPH oxidase 3): (cell type enhanced, 2.1 nCPM)
- ABCB11: (group enriched, 138.6 nCPM)
- CADM1: (cell type enhanced, 1212.3 nCPM)
- PER3: (cell type enhanced, 437.2 nCPM)
- GPR156: (cell type enhanced, 34.3 nCPM)
- GRIN2A: (cell type enhanced, 113.5 nCPM)
- SCARA3: (cell type enhanced, 65.9 nCPM)
- ENSG00000285526: (cell type enhanced, 2.4 nCPM)
- ITGA8: (cell type enhanced, 96.4 nCPM)
- DBP: (cell type enhanced, 153.9 nCPM)
- STAC2: (cell type enriched, 960.2 nCPM)
- ATP6V0E2: (cell type enhanced, 116.5 nCPM)
- MAB21L1: (cell type enhanced, 152.5 nCPM)
- SLITRK2: (cell type enhanced, 249.8 nCPM)
- COL2A1: (cell type enhanced, 26.2 nCPM)
- HKDC1: (cell type enriched, 1675.6 nCPM)
- CCK: (cell type enhanced, 27.3 nCPM)
- MADCAM1: (cell type enhanced, 20.0 nCPM)
- FGF22: (cell type enhanced, 6.1 nCPM)
- SEC14L2 (SEC14 like lipid binding 2): (cell type enhanced, 88.8 nCPM)
- MOXD1: (cell type enhanced, 46.7 nCPM)
- CSPG5: (cell type enhanced, 107.8 nCPM)
- NEUROG2: (cell type enhanced, 8.4 nCPM)
- LRFN1: (cell type enhanced, 7.9 nCPM)
- FRZB: (group enriched, 3403.4 nCPM)
- SEMA5B: (cell type enhanced, 53.8 nCPM)
- BEX1: (cell type enhanced, 445.5 nCPM)
- FOXI3: (cell type enhanced, 10.5 nCPM)
- FIGNL2: (cell type enhanced, 10.5 nCPM)
- NECAB2: (cell type enhanced, 12.7 nCPM)
- ABI3BP: (cell type enhanced, 395.8 nCPM)
- SOX8: (group enriched, 156.6 nCPM)
- TTLL4: (cell type enhanced, 91.0 nCPM)
- MGARP: (cell type enhanced, 352.9 nCPM)
- LRRC4C: (cell type enhanced, 1730.1 nCPM)
- ZNF593OS: (cell type enhanced, 163.2 nCPM)
- PNMA6A (PNMA family member 6A): (cell type enhanced, 17.7 nCPM)
- CNMD: (cell type enriched, 108.5 nCPM)
- LRRTM1: (cell type enhanced, 16.0 nCPM)
- USH1G: (cell type enhanced, 12.3 nCPM)
- GPR37: (group enriched, 787.4 nCPM)
- SLC16A1: (cell type enhanced, 56.0 nCPM)
- NPPC (natriuretic peptide C): (cell type enhanced, 20.9 nCPM)
- GABRG3: (cell type enhanced, 1541.1 nCPM)
- CLGN: (cell type enhanced, 197.7 nCPM)
- ZNF860: (cell type enhanced, 17.7 nCPM)
- GDPD2: (cell type enhanced, 28.9 nCPM)
- THY1: (cell type enhanced, 101.0 nCPM)
- TMEM37: (cell type enhanced, 124.7 nCPM)
- DOK5: (cell type enhanced, 147.9 nCPM)
- ZPLD1: (cell type enhanced, 21.6 nCPM)
- AQP4: (cell type enhanced, 226.5 nCPM)
- CKB: (cell type enhanced, 2585.4 nCPM)
- CTSF: (cell type enhanced, 175.7 nCPM)
- ANKDD1A: (cell type enhanced, 99.8 nCPM)
- GRIN2C: (cell type enhanced, 26.8 nCPM)
- C19orf81: (cell type enhanced, 30.1 nCPM)
- SPOCK1: (cell type enhanced, 693.6 nCPM)
- KRT27: (cell type enhanced, 2.4 nCPM)
- PXDNL: (cell type enhanced, 231.9 nCPM)
- HTRA1: (cell type enhanced, 431.4 nCPM)
- LINC02218: (group enriched, 12.7 nCPM)
- LCNL1: (cell type enhanced, 46.1 nCPM)
- ASAH2: (group enriched, 23.9 nCPM)
- MSTN: (cell type enhanced, 14.6 nCPM)
- BHLHE41: (cell type enhanced, 295.4 nCPM)
- KCNA2: (cell type enhanced, 25.4 nCPM)
- COLEC12 (collectin subfamily member 12): (cell type enhanced, 364.4 nCPM)
- ENO1: (cell type enhanced, 2322.9 nCPM)
- INPP5J: (cell type enhanced, 33.6 nCPM)
- AWAT1 (acyl-CoA wax alcohol acyltransferase 1): (cell type enhanced, 2.3 nCPM)
- NAV3: (cell type enhanced, 1074.7 nCPM)
- PALM: (cell type enhanced, 97.6 nCPM)
- USH1C: (cell type enhanced, 192.8 nCPM)
- PCSK2 (proprotein convertase subtilisin/kexin type 2): (cell type enhanced, 902.8 nCPM)
- PLA2G4C: (cell type enhanced, 121.5 nCPM)
- ADGRL3: (cell type enhanced, 630.4 nCPM)
- TMEM59L: (cell type enhanced, 67.7 nCPM)
- SLC1A3: (cell type enhanced, 1039.7 nCPM)
- CRABP1: (cell type enriched, 3412.2 nCPM)
- MT3: (cell type enhanced, 274.8 nCPM)
- SLC15A4: (cell type enhanced, 261.5 nCPM)
- PCDH8: (cell type enhanced, 25.6 nCPM)
- C1orf232: (cell type enhanced, 3.5 nCPM)
- NPFFR1: (cell type enhanced, 22.0 nCPM)
- BEND4: (cell type enhanced, 32.3 nCPM)
- CLVS2: (cell type enhanced, 152.5 nCPM)
- KIAA1217: (cell type enhanced, 2401.3 nCPM)
- PAX6: (cell type enhanced, 477.0 nCPM)
- TCEAL5: (cell type enhanced, 53.5 nCPM)
- RASL10B: (cell type enhanced, 20.5 nCPM)
- RIMS3 (regulating synaptic membrane exocytosis 3): (cell type enhanced, 12.4 nCPM)
- METRN (meteorin, glial cell differentiation regulator): (cell type enhanced, 595.1 nCPM)
- ROBO3: (cell type enhanced, 42.9 nCPM)
- MEGF6: (cell type enhanced, 38.9 nCPM)
- MCFD2: (cell type enhanced, 289.3 nCPM)
- FAM90A1: (cell type enhanced, 4.9 nCPM)
- GPM6A: (cell type enhanced, 1698.5 nCPM)
- C16orf96: (cell type enhanced, 14.2 nCPM)
- SORCS1: (cell type enhanced, 586.7 nCPM)
- C14orf39: (cell type enhanced, 66.2 nCPM)
- SEMA3E: (cell type enhanced, 103.5 nCPM)
- B3GAT1: (cell type enhanced, 144.8 nCPM)
- MOB3B: (cell type enhanced, 363.1 nCPM)
- PBXIP1: (cell type enhanced, 220.5 nCPM)
- RAX: (cell type enhanced, 512.1 nCPM)
- APOLD1: (cell type enhanced, 240.5 nCPM)
- PHF24: (cell type enhanced, 13.8 nCPM)
- PLEKHG5: (cell type enhanced, 36.2 nCPM)
- ZNF853: (cell type enhanced, 12.7 nCPM)
- GASK1A: (cell type enhanced, 20.5 nCPM)
- ZIC2: (cell type enhanced, 8.7 nCPM)
- FLT1: (cell type enhanced, 545.6 nCPM)
- GPR162: (cell type enhanced, 38.2 nCPM)
- SEC14L4: (cell type enhanced, 9.2 nCPM)
- FOXP2 (forkhead box P2): (cell type enhanced, 619.6 nCPM)
- TM7SF2: (cell type enhanced, 166.5 nCPM)
- NKAIN4: (cell type enhanced, 86.1 nCPM)
- KIF21B: (cell type enhanced, 101.1 nCPM)
- CTNNA2: (cell type enhanced, 3578.2 nCPM)
- CHRDL1: (cell type enhanced, 115.3 nCPM)
- MXRA7: (cell type enhanced, 181.0 nCPM)
- VEGFA: (cell type enhanced, 301.1 nCPM)
- WNT5B: (cell type enhanced, 231.0 nCPM)
- GPR137B: (cell type enhanced, 314.9 nCPM)
- CTF1 (cardiotrophin 1): (cell type enhanced, 17.2 nCPM)
- KCNA4 (potassium voltage-gated channel subfamily A member 4): (cell type enhanced, 6.7 nCPM)
- SULF1: (cell type enhanced, 562.1 nCPM)
- MYO3A (myosin IIIA): (cell type enhanced, 475.7 nCPM)
- FOXD1: (cell type enhanced, 23.6 nCPM)
- SLC2A1: (cell type enhanced, 484.8 nCPM)
- HHIPL1 (HHIP like 1): (cell type enhanced, 23.4 nCPM)
- STAC: (cell type enhanced, 170.0 nCPM)
- BIRC7: (cell type enhanced, 53.0 nCPM)
- GPR171: (cell type enhanced, 12.2 nCPM)
- BAMBI: (cell type enhanced, 96.4 nCPM)
- ABHD12B: (cell type enhanced, 233.9 nCPM)
- PRPSAP1: (cell type enhanced, 211.6 nCPM)
- NR2E1: (cell type enriched, 91.3 nCPM)
- EPHB6: (cell type enhanced, 137.0 nCPM)
- CA14: (group enriched, 170.1 nCPM)
- AQP11: (cell type enhanced, 48.6 nCPM)
- CLU (clusterin): (cell type enhanced, 7063.0 nCPM)
- TAL2: (cell type enhanced, 3.2 nCPM)
- SLC15A3: (cell type enhanced, 204.6 nCPM)
- VIM: (cell type enhanced, 6803.6 nCPM)
- GPR3: (cell type enhanced, 2.9 nCPM)
- OAF: (cell type enhanced, 377.0 nCPM)
- STK35: (cell type enhanced, 692.7 nCPM)
- SYNM: (cell type enhanced, 139.8 nCPM)
- CDON: (cell type enhanced, 191.7 nCPM)
- MAPK4: (cell type enhanced, 345.3 nCPM)
- SPHK1: (cell type enhanced, 141.8 nCPM)
- GOLIM4: (cell type enhanced, 408.0 nCPM)
- DACT2: (cell type enhanced, 52.8 nCPM)
- MCAM: (cell type enhanced, 128.3 nCPM)
- HECW2: (cell type enhanced, 219.9 nCPM)
- DAPL1: (cell type enhanced, 579.1 nCPM)
- LGR4: (cell type enhanced, 644.6 nCPM)
- RHOT1: (cell type enhanced, 325.6 nCPM)
- FNDC5: (cell type enhanced, 31.4 nCPM)
- FABP7: (group enriched, 895.8 nCPM)
- PRTFDC1: (cell type enhanced, 86.8 nCPM)
- KCNJ4: (cell type enhanced, 6.9 nCPM)
- C10orf105: (cell type enhanced, 12.0 nCPM)
- CP: (cell type enhanced, 757.2 nCPM)
- ZNF385D: (cell type enhanced, 949.2 nCPM)
- FGFRL1: (cell type enhanced, 95.9 nCPM)
- LSAMP: (cell type enhanced, 2697.3 nCPM)
- PRSS35: (cell type enriched, 415.6 nCPM)
- C1orf141: (cell type enhanced, 56.6 nCPM)
- AKAP12: (cell type enhanced, 1424.2 nCPM)
- TMEM132A: (cell type enhanced, 185.3 nCPM)
- EPB41L2: (cell type enhanced, 869.1 nCPM)
- NCKAP5: (cell type enhanced, 823.4 nCPM)
- GAL3ST1: (cell type enhanced, 43.6 nCPM)
- FAM237B: (group enriched, 14.1 nCPM)
- GSPT2: (cell type enhanced, 52.9 nCPM)
- ATP1B2: (group enriched, 250.8 nCPM)
- CPHXL: (cell type enhanced, 6.2 nCPM)
- FGFBP3: (cell type enhanced, 21.9 nCPM)
- PCYT1B: (cell type enhanced, 74.9 nCPM)
- KLHL14: (cell type enhanced, 58.7 nCPM)
- UNC5A: (cell type enhanced, 22.6 nCPM)
- SLC25A4: (cell type enhanced, 426.2 nCPM)
- GABRB1: (cell type enhanced, 259.1 nCPM)
- B4GALNT4: (cell type enhanced, 43.9 nCPM)
- ANKRD18B: (cell type enhanced, 37.9 nCPM)
- PDE10A: (cell type enhanced, 1479.4 nCPM)
- KRTAP5-11: (cell type enhanced, 1.6 nCPM)
- SV2B: (cell type enhanced, 124.5 nCPM)
- CPA6: (cell type enhanced, 503.4 nCPM)
- FAM171A2: (cell type enriched, 143.8 nCPM)
- NPVF: (cell type enriched, 334.5 nCPM)
- MTFP1: (cell type enhanced, 29.6 nCPM)
- GPC3: (cell type enhanced, 124.5 nCPM)
- CTTNBP2: (cell type enhanced, 242.8 nCPM)
- DYNC1I1 (dynein cytoplasmic 1 intermediate chain 1): (cell type enhanced, 705.2 nCPM)
- C12orf56: (cell type enhanced, 83.7 nCPM)
- DOC2B: (cell type enhanced, 9.1 nCPM)
- PYGL (glycogen phosphorylase L): (cell type enhanced, 443.4 nCPM)
- ZNF660: (cell type enhanced, 1.5 nCPM)
- PMEPA1: (cell type enhanced, 476.6 nCPM)
- TRH: (cell type enriched, 256.5 nCPM)
- OLFM2 (olfactomedin 2): (cell type enhanced, 125.6 nCPM)
- SLC37A1: (cell type enhanced, 207.7 nCPM)
- KRT222 (keratin 222): (cell type enhanced, 2.0 nCPM)
- KHDRBS2: (cell type enhanced, 491.9 nCPM)
- TAFA3: (cell type enhanced, 10.9 nCPM)
- CHADL: (cell type enhanced, 39.8 nCPM)
- ARHGAP32 (Rho GTPase activating protein 32): (cell type enhanced, 707.8 nCPM)
- IRX5: (cell type enhanced, 46.9 nCPM)
- DACH1: (cell type enhanced, 1078.8 nCPM)
- FZD5: (cell type enhanced, 56.6 nCPM)
- SNX10: (cell type enhanced, 266.8 nCPM)
- RGS21: (cell type enhanced, 17.0 nCPM)
- ADAMTS18: (cell type enhanced, 163.6 nCPM)
- QRFP: (cell type enhanced, 1.1 nCPM)
- SPRY2: (cell type enhanced, 99.2 nCPM)
- TAS1R1: (cell type enhanced, 10.9 nCPM)
- ARHGEF37: (cell type enhanced, 111.4 nCPM)
- CNTFR: (cell type enhanced, 83.4 nCPM)
- SLC25A33: (cell type enhanced, 330.7 nCPM)
- SLC38A3: (cell type enhanced, 79.0 nCPM)
- ST8SIA1: (cell type enhanced, 121.8 nCPM)
- CYP2W1: (cell type enhanced, 11.4 nCPM)
- GSTM5: (cell type enhanced, 148.3 nCPM)
- TRIL: (cell type enhanced, 18.3 nCPM)
- WIF1: (cell type enriched, 3967.5 nCPM)
- SLC6A1: (cell type enhanced, 75.0 nCPM)
- ADSS1: (cell type enhanced, 59.8 nCPM)
- SLC39A2: (cell type enhanced, 18.2 nCPM)
- TBX2: (cell type enhanced, 177.0 nCPM)
- CDH23: (cell type enhanced, 443.6 nCPM)
- RASSF4: (cell type enhanced, 265.5 nCPM)
- KCNAB3: (cell type enhanced, 10.7 nCPM)
- FZD8: (cell type enhanced, 32.5 nCPM)
- ID4 (inhibitor of DNA binding 4): (cell type enhanced, 415.4 nCPM)
- ODAD3: (cell type enhanced, 33.8 nCPM)
- ENSG00000249240: (cell type enhanced, 127.3 nCPM)
- IGFBP5: (cell type enhanced, 903.7 nCPM)
- SLAIN1: (cell type enhanced, 246.3 nCPM)
- IGSF9B: (cell type enhanced, 89.5 nCPM)
- CLRN1: (cell type enriched, 102.1 nCPM)
- CADM3: (cell type enhanced, 38.3 nCPM)
- NETO2: (cell type enhanced, 92.9 nCPM)
- KRABD3: (cell type enhanced, 17.3 nCPM)
- ZNF563: (cell type enhanced, 42.6 nCPM)
- SEPTIN8: (cell type enhanced, 123.2 nCPM)
- S1PR1: (cell type enhanced, 36.6 nCPM)
- TRDMT1: (cell type enhanced, 114.4 nCPM)
